# trans-synaptic signaling by trans-synaptic complex, modulating synaptic transmission (GO:0099557)

Organism: Mus musculus
Source: miEAA, GO Annotations indirect mature

microRNAs (11):
- mmu-miR-181a-5p
- mmu-miR-185-5p
- mmu-miR-882
- mmu-miR-495-3p
- mmu-miR-340-5p
- mmu-miR-3065-5p
- mmu-miR-149-5p
- mmu-miR-26a-5p
- mmu-miR-204-5p
- mmu-miR-1192
- mmu-miR-3473a
